microRNA set: Fam163a
Species: Mus musculus
Database: miEAA, miRTarBase mature

microRNAs (2):
mmu-miR-15a-5p mmu-miR-3065-5p
